microRNA set: melanocyte migration (GO:0097324)
Species: Homo sapiens
Database: miEAA, GO Annotations indirect mature

microRNAs (51):
- hsa-let-7d-5p
- hsa-miR-101-3p
- hsa-miR-125a-5p
- hsa-miR-1262
- hsa-miR-137-3p
- hsa-miR-138-1-3p
- hsa-miR-138-5p
- hsa-miR-141-3p
- hsa-miR-144-3p
- hsa-miR-146b-5p
- hsa-miR-153-3p
- hsa-miR-153-5p
- hsa-miR-154-5p
- hsa-miR-16-5p
- hsa-miR-181a-5p
- hsa-miR-181c-5p
- hsa-miR-186-5p
- hsa-miR-193b-3p
- hsa-miR-199b-5p
- hsa-miR-19a-3p
- hsa-miR-200a-3p
- hsa-miR-200b-3p
- hsa-miR-200c-3p
- hsa-miR-203a-3p
- hsa-miR-205-5p
- hsa-miR-20a-5p
- hsa-miR-215-5p
- hsa-miR-218-5p
- hsa-miR-221-3p
- hsa-miR-222-3p
- hsa-miR-30c-5p
- hsa-miR-30e-5p
- hsa-miR-320a-3p
- hsa-miR-335-5p
- hsa-miR-338-3p
- hsa-miR-34a-5p
- hsa-miR-429
- hsa-miR-4305
- hsa-miR-4490
- hsa-miR-4504
- hsa-miR-4524b-3p
- hsa-miR-4701-3p
- hsa-miR-4774-5p
- hsa-miR-4782-3p
- hsa-miR-517-5p
- hsa-miR-549a-3p
- hsa-miR-5684
- hsa-miR-590-3p
- hsa-miR-6736-5p
- hsa-miR-708-5p
- hsa-miR-8063
